# anterograde synaptic vesicle transport

Organism: Bos taurus
Source: Gene Ontology annotations
Aspect: biological process
Evidence codes: IBA biological aspect of ancestor; IEA electronic annotation; ISS sequence or structural similarity

The directed movement of synaptic vesicle along axonal microtubules from the cell body to the presynapse.

Genes annotated directly (10):
- AP3B1 (adaptor related protein complex 3 subunit beta 1): involved in, ISS; IBA
- AP3D1 (adaptor related protein complex 3 subunit delta 1): involved in, ISS; IBA
- AP3M1 (adaptor related protein complex 3 subunit mu 1): involved in, IEA; ISS
- AP3S1 (adaptor related protein complex 3 subunit sigma 1): involved in, ISS
- AP3S2 (adaptor related protein complex 3 subunit sigma 2): involved in, ISS; IEA
- BLOC1S1 (biogenesis of lysosomal organelles complex 1 subunit 1): involved in, ISS
- BLOC1S3 (biogenesis of lysosomal organelles complex 1 subunit 3): involved in, ISS; IBA; IEA
- BLOC1S6 (biogenesis of lysosomal organelles complex 1 subunit 6): involved in, ISS; IEA
- DTNBP1 (dystrobrevin binding protein 1): involved in, ISS; IBA
- TRIM46 (tripartite motif containing 46): involved in, IBA

Genes annotated directly: involved in, IEA (4):
- AP3B2 (adaptor related protein complex 3 subunit beta 2)
- AP3M2 (adaptor related protein complex 3 subunit mu 2)
- BLOC1S2 (biogenesis of lysosomal organelles complex 1 subunit 2)
- SNAPIN (SNAP associated protein)

Identifier: GO:0048490
Synonyms: anterograde axonal transport of synaptic vesicle
Parent terms: is a anterograde axonal transport; is a synaptic vesicle transport along microtubule
